# spermatocyte division

Organism: Caenorhabditis elegans
Source: Gene Ontology annotations
Aspect: biological process
Evidence codes: IMP mutant phenotype

The meiotic divisions undergone by the primary and secondary spermatocytes to produce haploid spermatids.

Genes annotated directly (2):
- spe-5 (V-type proton ATPase subunit B 2): involved in, IMP PMID:9178007
- vps-33.2 (Vacuolar protein sorting-associated protein 33B): involved in, IMP PMID:19109425

Identifier: GO:0048137
Synonyms: spermatocyte cell division
Parent terms: is a cell division; part of spermatogenesis
